Coxsackievirus A10 full_polyprotein 1..2193
Homo sapiens, Enrichr library Virus-Host PPI P-HIPSTer 2020

Set type: human proteins that interact, or are predicted to interact, with a virus or viral protein
Resource: http://phipster.org/

Genes (78):
CDK2, VCP, SUSD4, PCNA, YWHAH, NMT1, NPM1, LILRB1, VARS1, SEZ6L, YWHAB, GRB2, ARHGEF4, TAPBP, APP, FASLG, UBD, SMARCA4, TP53, SMARCA2, TERF1, DIAPH1, SRPK2, HSPA5, MSN,
SQSTM1, YWHAE, SIRT1, TERF2, PLCG1, CUL1, ESR1, JAK2, FLNA, RBL1, RB1, STAT3, TRIB3, SFN, YWHAQ, MASP2, EP300, EZR, GSK3B, TNFSF18, DAXX, MAP4K1, CD46, RBL2, FN1,
STAT1, FBLN7, ATP1B1, BAG3, KIR3DS1, LILRB2, PEX3, YWHAZ, CSNK2A1, SUMO2, ITGA4, PFAS, ICAM1, RAD23B, ELAVL1, UBC, YWHAG, ARRB2, VCAM1, BRCA1, EGFR, EVL, TARS1, CD55, CD8A,
SRC, TRIM28, ATM
